Organism: Mus musculus
Source: miEAA, GO Annotations indirect mature

microRNAs (4):
- mmu-miR-124-3p
- mmu-miR-19b-3p
- mmu-miR-202-3p
- mmu-miR-30e-5p

microRNA set: establishment of T cell polarity (GO:0001768)
